Gene list: SU8686-pancreas
Species: Homo sapiens
Database: Enrichr library Achilles fitness
Set type: genes whose shRNA knockdown changes the fitness of a cancer cell line more than in other lines
Resource: http://www.broadinstitute.org/achilles

Fitness increased (66):
TRPM2 SIAH3 MRPL38 RGS1 MYO1A CCR8 HLA-DQA1 ATP1A3 PAX9 SUB1 TNFRSF19 PARP16 SUPT5H NLK PLXNC1 TWNK CDC25B NDUFA10 OR1N2 HNRNPL CRYBB2 PPIH MRPS28 MAPKBP1 BRD2
BPY2C CYP2R1 GPR32 RGL4 OGDH BPY2 BST2 GPR27 ULBP3 OIT3 TNFRSF17 HLA-DMB CCNC PTPN11 MPG ENPP5 PAWR RNF7 TFAP4 EGR2 CDKN1C WDR11 GATAD2A BAAT ALX4
HEMK1 INSM2 GIT2 GAK PSME1 PLXNB1 SORCS3 NPEPPS BPY2B USP6 MITF SLC15A4 YWHAQ NQO1 LGI1 AFF1

Fitness decreased (109):
- EIF4A3 (eukaryotic translation initiation factor 4A3)
- ABLIM3 (actin binding LIM protein family member 3)
- MAD2L1 (mitotic arrest deficient 2 like 1)
- ATP6V1G2-DDX39B (ATP6V1G2-DDX39B readthrough (NMD candidate))
- LPAR4 (lysophosphatidic acid receptor 4)
- PCCA (propionyl-CoA carboxylase subunit alpha)
- MYCBP2 (MYC binding protein 2)
- MED1 (mediator complex subunit 1)
- PSMF1 (proteasome inhibitor subunit 1)
- PSMD12 (proteasome 26S subunit, non-ATPase 12)
- UBA1 (ubiquitin like modifier activating enzyme 1)
- PRPF38B (pre-mRNA processing factor 38B)
- DDX39B (DExD-box helicase 39B)
- TMPO (thymopoietin)
- GPX3 (glutathione peroxidase 3)
- SULT1C4 (sulfotransferase family 1C member 4)
- ANTXR2 (ANTXR cell adhesion molecule 2)
- KDM1A (lysine demethylase 1A)
- PSMC5 (proteasome 26S subunit, ATPase 5)
- RBP4 (retinol binding protein 4)
- ATRX (ATRX chromatin remodeler)
- SMC1A (structural maintenance of chromosomes 1A)
- PMPCA (peptidase, mitochondrial processing subunit alpha)
- RBMXL1 (RBMX like 1)
- CWC22 (CWC22 spliceosome associated protein)
- CLNS1A (chloride nucleotide-sensitive channel 1A)
- AP2M1 (adaptor related protein complex 2 subunit mu 1)
- PPP2R2A (protein phosphatase 2 regulatory subunit Balpha)
- BCL2L1 (BCL2 like 1)
- AP2S1 (adaptor related protein complex 2 subunit sigma 1)
- PSMC2 (proteasome 26S subunit, ATPase 2)
- LARS1 (leucyl-tRNA synthetase 1)
- CHD2 (chromodomain helicase DNA binding protein 2)
- IGF2BP1 (insulin like growth factor 2 mRNA binding protein 1)
- PMPCB (peptidase, mitochondrial processing subunit beta)
- PSMD8 (proteasome 26S subunit, non-ATPase 8)
- TXN (thioredoxin)
- ACTR2 (actin related protein 2)
- NIFK (nucleolar protein interacting with the FHA domain of MKI67)
- UBE2I (ubiquitin conjugating enzyme E2 I)
- TEAD1 (TEA domain transcription factor 1)
- VPS28 (VPS28 subunit of ESCRT-I)
- SMU1 (SMU1 DNA replication regulator and spliceosomal factor)
- SCAP (SREBF chaperone)
- DHPS (deoxyhypusine synthase)
- EIF2B3 (eukaryotic translation initiation factor 2B subunit gamma)
- RBMX (RNA binding motif protein X-linked)
- SEM1 (SEM1 26S proteasome subunit)
- NUTF2 (nuclear transport factor 2)
- BUB1B (BUB1 mitotic checkpoint serine/threonine kinase B)
- OGT (O-linked N-acetylglucosamine (GlcNAc) transferase)
- TEX30 (testis expressed 30)
- DNAJA3 (DnaJ heat shock protein family (Hsp40) member A3)
- NAA10 (N-alpha-acetyltransferase 10, NatA catalytic subunit)
- COX8A (cytochrome c oxidase subunit 8A)
- HAUS1 (HAUS augmin like complex subunit 1)
- PSMD11 (proteasome 26S subunit, non-ATPase 11)
- PI4KAP1 (phosphatidylinositol 4-kinase alpha pseudogene 1)
- RIOK1 (RIO kinase 1)
- NSMCE1 (NSE1 component of SMC5/6 complex)
- NCBP2 (nuclear cap binding protein subunit 2)
- HNRNPK (heterogeneous nuclear ribonucleoprotein K)
- CDCA8 (cell division cycle associated 8)
- PSMA7 (proteasome 20S subunit alpha 7)
- NUP93 (nucleoporin 93)
- TOP2A (DNA topoisomerase II alpha)
- WDR18 (WD repeat domain 18)
- FBXO21 (F-box protein 21)
- NUP205 (nucleoporin 205)
- DOCK5 (dedicator of cytokinesis 5)
- RAB33A (RAB33A, member RAS oncogene family)
- MED14 (mediator complex subunit 14)
- LONP1 (lon peptidase 1, mitochondrial)
- PSMB3 (proteasome 20S subunit beta 3)
- TIMM8A (translocase of inner mitochondrial membrane 8A)
- RAB34 (RAB34, member RAS oncogene family)
- DSTYK (dual serine/threonine and tyrosine protein kinase)
- KRAS (KRas proto-oncogene, GTPase)
- ACTB (actin beta)
- TOMM40 (translocase of outer mitochondrial membrane 40)
- PPP2CA (protein phosphatase 2 catalytic subunit alpha)
- RACGAP1 (Rac GTPase activating protein 1)
- SAMD4B (sterile alpha motif domain containing 4B)
- PI4KA (phosphatidylinositol 4-kinase alpha)
- H3C11 (H3 clustered histone 11)
- POLR2K (RNA polymerase II, I and III subunit K)
- RPAP1 (RNA polymerase II associated protein 1)
- PSMA4 (proteasome 20S subunit alpha 4)
- FUBP1 (far upstream element binding protein 1)
- EEF2 (eukaryotic translation elongation factor 2)
- SLIT2 (slit guidance ligand 2)
- RNF138 (ring finger protein 138)
- SREBF1 (sterol regulatory element binding transcription factor 1)
- NUP214 (nucleoporin 214)
- EPRS1 (glutamyl-prolyl-tRNA synthetase 1)
- ATP6V1B2 (ATPase H+ transporting V1 subunit B2)
- IK (IK cytokine)
- PRPF38A (pre-mRNA processing factor 38A)
- PI4KAP2 (phosphatidylinositol 4-kinase alpha pseudogene 2)
- PSMC1 (proteasome 26S subunit, ATPase 1)
- ABCB7 (ATP binding cassette subfamily B member 7)
- NINJ2 (ninjurin 2)
- GPN3 (GPN-loop GTPase 3)
- UFC1 (ubiquitin-fold modifier conjugating enzyme 1)
- AIFM1 (apoptosis inducing factor mitochondria associated 1)
- TCOF1 (treacle ribosome biogenesis factor 1)
- NDUFC2-KCTD14 (NDUFC2-KCTD14 readthrough)
- GTPBP3 (GTP binding protein 3, mitochondrial)
- PAK1IP1 (PAK1 interacting protein 1)
